GFI1B (growth factor independent 1B transcriptional repressor)
Homo sapiens, ChEA3 tissue library, prostate

Content: genes co-expressed with the factor in samples of this tissue

Co-expressed genes (300):
SPIB, MIR9-1HG, TTYH1, SH2D6, RGS13, AVIL, POU2F3, RGS21, CNPY1, NOXO1, PLA2G4A, HMX3, LIN28B, KCNB2, POU2AF2, PSD2, HMX2, IGHV5-78, MATK, BMX, CORO2B, HEPACAM2, PIK3R5, TUBB2B, IRAG2,
RP11-330H6.5, CNTN6, DGKI, CPB1, LZTS1, TRPM5, TMEM108, DAZ2, GUCA1A, TLX3, ATP2A3, OLIG1, CHAT, HLA-DPB2, HTR3E, DMRTB1, GNG13, GNAT3, ALKAL1, DRD5, DRD5P2, CNR1, DRD5P1, APOBEC1, CH17-13I23.2,
MFNG, ALOX5, KCNIP4, HOXC5, PDZD7, DPYSL5, MYBPC2, RP11-529A4.12, PRSS29P, IL17RB, CALHM1, OPCML, UBE2QL1, OLIG2, CNDP1, HAP1, ABCB9, TAMALIN, RP11-546B8.6, HCK, USP41P, RCOR2, KCNJ4, MYCN, RP11-118B18.3,
NKAIN1P1, SCN3A, AVPR2, H1-9P, CENPV, IGDCC3, BNIP5, QPRT, CCDC150, ASCL2, PROX1, FADS2B, DAZ1, RSPO4, CEACAM19, COL9A3, CRB3P1, CENPUP2, DPYSL3, CORO7, PDE2A, PDCL2, GRIK2, TSPAN12, ISM2,
ACTG1P22, RBM38, GPC2, ARHGAP22, OLFM3, SRL, TCF23, ARNT2, PLCB2, ALPK3, ZNF804A, NCF4, RD3, CNIH3, OR13A1, ITPRID1, NPHP1, CLNK, CCL25, ANO2, CDH6, VAV1, DYDC2, DIRAS2, C2orf81,
OR7D2, NPFFR1, AC110926.4, PAK3, ZFP42, EIF3EP2, CABP1, ARHGAP4, CCR4, DZANK1, ACKR2, ARHGEF19, NMU, LRRC36, SYN3, SMTNL2, RINL, REDIC1, RP11-820K3.3, MOBP, SVOP, OGDHL, FCAR, CFAP97D1, MYO15A,
AC004824.1, AC004824.2, STMND1, AC083899.1, HNF4A, SLC28A2, CCL22, NEUROG1, NMUR1, CALN1, SOX2, LRRN2, STRC, ZBTB8B, LDHBP1, UCP2, RP11-358N4.3, TCAM1P, SLC7A14, HOXA2, PCDHB1, PPP5D1P, FFAR4, CDC20B, SPSB4,
SLC36A3, DCDC1, ASB18, TMPRSS5, CTB-134H23.3, NEK10, HOXC11, RBFOX1, COX6B2, DCX, LRMDA, RFTN2, CFAP221, SLC5A5, ORAI2, SAG, KIF6, TMEM169, TSPAN10, GIPR, CDHR4, RP11-551L14.4, RP11-333E13.4, FAM74A4, RP11-111M22.2,
CD226, RP11-1016B18.1, RABGAP1L, USH2A, FFAR2, PABIR3, DRC8, SYNPO2L, CD84, SPN, CASP16P, ACBD7, RP11-402K9.1, CLDN19, CYP3A43, ZNF835, IL10, PTGES3L, IL12RB1, NHLH2, C3orf62, FOXL2NB, AL645728.1, GRM6, NME7,
CCDC148, NRTN, FAT3, GEMIN6, TUBA1A, NECTIN4-AS1, USH1C, CIBAR1P2, ATP1A4, UBTFL1, MEFV, BIK, UPB1, LANCL3, KIF26B, CLEC4M, TVP23A, TLR10, ST6GALNAC5, AL353898.1, RP11-169L17.3, RPS2P45, MYCBPAP, VWA3B, MCF2L2,
HOXC10, FNBP1P1, CA14, HOXA4, ZNF665, HUNK, C5AR2, INSM1, AGBL2, KCNH3, DNAI2, CLEC17A, DNAAF1, KLHL33, IDO2, FTLP6, HRK, CACNG8, NOS1AP, KBTBD12, DCLK2, P2RX5-TAX1BP3, REC8, TMEM236, FAM78B,
ZNF713, ZNF556, USHBP1, CHST6, FAM227B, NOS2P3, CA5A, DUSP28, OLAH, RP11-266L9.1, RP11-58E21.1, TMEM266, TMEM52B, PABPC1P11, HAUS1P3, CACNA1A, RGL1, AMD1P4, RP11-74M13.4, BEST3, CRX, IKZF3, CCDC38, SYNE3, RP11-586D19.1
